# FET protein family

Organism: Homo sapiens
Source: HGNC gene groups

Members of the FET protein family, consisting of FUS, EWSR1, and TAF15, bind to RNA and contribute to the control of transcription, RNA processing, and the cytoplasmic fates of messenger RNAs in metazoa. FET proteins can also bind DNA, which may be important in transcription and DNA damage responses. FET proteins are of medical interest because chromosomal rearrangements of their genes promote various sarcomas and because point mutations in FUS or TAF15 can cause neurodegenerative diseases such as amyotrophic lateral sclerosis and frontotemporal lobar dementia. References: PMID:25494299, PMID:38492239.

Members (3):
- EWSR1 (EWS RNA binding protein 1)
- TAF15 (TATA-box binding protein associated factor 15)
- FUS (FUS DNA/RNA binding protein)

Identifier: HGNC group 3416
